Gene set: hsa-miR-504-5p
Species: Homo sapiens
Database: Harmonizome dataset MiRTarBase microRNA Targets
Link: http://mirtarbase.mbc.nctu.edu.tw/php/detail.php?mirtid=MIRT000044
Set type: microRNA
Association: target gene-microRNA associations from low-throughput or high-throughput microRNA targeting studies
Measurement: association by data aggregation

Genes (32):
TXNRD1, CENPBD1P, P2RY13, DRD1, SF3B1, HNRNPAB, VEGFA, FEM1A, H2AC6, SRRM2, TP53, MTFP1, GADD45A, RAI1, FAS, BBC3, TP53I3, PPIL1, BAX, C11orf58, ZNF814, CNOT8, RPL10, TASOR2, RABGAP1,
TCEAL1, PGAP6, BRD2, PDLIM1, PSAT1, MDM2, MIEF1
